regulation of cell fate specification
Homo sapiens, miEAA, miRPathDB GO Biological process mature

microRNAs (7):
- hsa-miR-152-3p
- hsa-miR-6733-5p
- hsa-miR-363-3p
- hsa-miR-3153
- hsa-miR-185-5p
- hsa-miR-29a-3p
- hsa-miR-6739-5p
